Organism: Homo sapiens
Source: Enrichr library Rummagene kinases
Set type: gene sets mined from supplementary tables of open-access papers
Resource: https://rummagene.com/

Genes (32):
- ANKRD65 (ankyrin repeat domain 65)
- CACNA1S (calcium voltage-gated channel subunit alpha1 S)
- MAB21L4 (mab-21 like 4)
- LILRA4 (leukocyte immunoglobulin like receptor A4)
- LILRA1 (leukocyte immunoglobulin like receptor A1)
- EXOC3L4 (exocyst complex component 3 like 4)
- KRTAP13-2 (keratin associated protein 13-2)
- SOCS1 (suppressor of cytokine signaling 1)
- PEAR1 (platelet endothelial aggregation receptor 1)
- FOXS1 (forkhead box S1)
- LILRB1 (leukocyte immunoglobulin like receptor B1)
- RGS4 (regulator of G protein signaling 4)
- ARHGEF17 (Rho guanine nucleotide exchange factor 17)
- LILRB5 (leukocyte immunoglobulin like receptor B5)
- IDH2 (isocitrate dehydrogenase (NADP(+)) 2)
- KRTAP13-4 (keratin associated protein 13-4)
- LILRA6 (leukocyte immunoglobulin like receptor A6)
- KIF1A (kinesin family member 1A)
- XPNPEP2 (X-prolyl aminopeptidase 2)
- LILRA3 (leukocyte immunoglobulin like receptor A3)
- KRT7 (keratin 7)
- LILRA2 (leukocyte immunoglobulin like receptor A2)
- XCL1 (X-C motif chemokine ligand 1)
- GCGR (glucagon receptor)
- LILRB2 (leukocyte immunoglobulin like receptor B2)
- LIMS2 (LIM zinc finger domain containing 2)
- XCL2 (X-C motif chemokine ligand 2)
- NDRG4 (NDRG family member 4)
- PRODH (proline dehydrogenase 1)
- SMTNL2 (smoothelin like 2)
- PLA1A (phospholipase A1 member A)
- LAPTM5 (lysosomal protein transmembrane 5)

Gene set: PMC7810865-41598 2021 81000 MOESM1 ESM.xlsx-S3E-Unique To KIS-1 EBF1 -DOX UHMK1
Study: PMC7810865
